# NFIL3 (nuclear factor, interleukin 3 regulated) (part 3 of 3)

Organism: Homo sapiens
Source: TFLink, small- and large-scale evidence

Targets, continued:
KIAA0586, ORMDL2, SLU7, CFB, DHTKD1, PA2G4, FAM185A, C2orf69, CALCOCO1, SLC30A1, IFT122, FAM20B, TRMT2A, MAGOH, ELOC, TMEM86B, WAPL, DMAC2, TSEN54, ADGRD1, SLC35C1, IL1B, SNUPN, ANG, CLDN24,
SERGEF, ZNF256, SMG6, ZNF282, MAP2K3, UBE2D2, HSPD1, KLK6, PPID, DNASE1L3, CACNG7, PSMG2, FIGNL1, TCTN1, FBXO3, TMEM203, SYF2, VASP, NPL, PINX1, TFIP11, ADK, EP300, CFAP97, HYPK,
KLHL38, ANKRD13C, PROCR, SERP1, CSNK1G1, DRG2, PDE8A, WDR33, H4C1, MPP1, TVP23B, SNIP1, BSDC1, SNX17, EVA1A, SORBS3, CSRP1, TRMT10A, PSMB3, TPRG1L, MFRP, ZNF623, KDSR, CDK11B, EEPD1,
FAABTP, RPRD1B, SLC48A1, SEC61A1, IBTK, DALRD3, NOX1, SERPINA4, LIMA1, XPO7, SFXN3, KLHL28, USP22, ABHD2, RAD51B, SRSF9, LRRC59, PPIP5K2, TRAK2, MCAT, DENND1B, HNRNPF, CREB3, MPND, STMP1,
AQP6, ARHGAP5, NOTCH2NLA, CALU, TRMT10B, APEX1, ZNF792, BRD10, LRRC46, FOXO3, CFAP126, PHF19, GTPBP2, ADAM17, ATXN3, PEX6, SNRPD1, SSTR5, ZNF689, FDFT1, FBXO31, METAP1D, KLHL8, VEZT, UBAP2,
ZNF384, CEP170, MLLT1, DDR1, CEBPZOS, MAMSTR, ADGRB3, GOLGA6A, LZTS3, TCERG1, CENPQ, ADH5, C22orf46P, ZNF473, HNRNPR, EPHX1, RAVER2, PRPF4, PLS3, AGFG1, MAGT1, LOC441493, DEFB121, FH, SLC23A1,
SCGB2A2, ANPEP, NES, ZFP90, GNAT1, DHX34, CD14, DENND4C, TOGARAM1, TMIGD3, ATP2C1, P3H2, UNC93A, TCTN3, YAF2, HGD, PGAP2, PLEKHF1, PER3, METTL2A, PRPF19, DLX1, CD55, MEAF6, CAPN3,
ARL6IP6, ZNRD2, DDIT3, PKNOX1, VCPIP1, SNRPA, DCTPP1, GCNT2, TPRN, BCKDHA, ZBTB2, GFUS, C1orf50, TMEM38A, ACACB, H2AC11, ROBO4, DCUN1D4, CHD1, MRPS35, KDM6A, CXCL13, RNF39, TMEM181, TOB2,
MTDH, CFAP418, PSMA5, ZMYND11, VXN, ZMAT3, HELZ2, SLF1, MAD2L2, SEMA6B, GABRA2, PSMD13, DYNLT3, WDR82, PDZD9, MTHFD1L, CHMP4B, IDE, PIF1, MXD3, MASP1, UNC93B1, SCNN1G, TRABD2A, SKA1,
SLC6A6, MXD1, RMND5A, PTP4A2, ASB1, PTPRU, EPS8L1, DMRT2, TTC13, SDHAF2, CCZ1B, GARNL3, FTL, HECTD3, TIMM13, NEK5, PYCR2, PON2, PFKFB2, FBXO32, POLR2B, BRMS1, NKIRAS2, POU2AF1, AKT1,
NAT8, AK3, JAG1, UBE4A, MAP3K7, UBE2L5, ZNF721, RIMOC1, GOLPH3, RASSF5, C4orf33, WDR48, TRIM3, ZNF554, TMEM9B, ZNF286A, SEZ6L2, DIP2C-AS1, PACSIN2, GRK4, MPLKIP, CEP89, TRIM32, UBALD1, RPL4,
ITSN1, PLEKHB2, ASGR1, COQ6, RAB42, MTF2, ABHD17A, MXRA8, COX7A2, SLC45A4, ZBTB9, PSMA7, EIF2AK4, QDPR, MMP19, ZNF846, YPEL3, TAPBPL, NPTX1, RBMX, TLE1, SCYL3, SP100, MGAT1, PGR,
TRMT6, NDUFAF6, IFT172, ADAM28, MKRN1, APH1A, RNASE11, BDH2, KIF11, TTC39B, ZNF395, DCAF11, MIDN, SPPL2A, STYX, ZNF281, CREB3L3, DFFB, NR2C1, POC1A, RFESD, PIGBOS1, CHMP5, ORMDL1, CDC42SE1,
MARK4, LRG1, RNPS1, SLC46A1, PROX1, WHRN, ENPP3, LYL1, YPEL1, TRAPPC14, SULT6B1, PSTPIP1, TEX38, TXNRD2, TRIM33, ORAI1, MRPL28, FAM117B, MARCHF5, RCAN3, RPS15, SLC1A5, NPM1, LRRC37A3, UBE2A,
KANSL1, TTC38, TDRKH, OSMR, PLK3, USPL1, FDX2, ANKDD1B, BRME1, AURKB, ALDH3A2, STXBP4, B4GALNT1, INAVA, CNOT7, KIF14, PTCH1, IDH3B, PAFAH1B3, CXADR, DTNA, TAMM41, C5orf63, OXA1L, TENT4A,
IGLV6-57, CCNJ, ITGB1, TPD52L2, ST7L, H3-3A, B3GAT3, DHRS12, MPG, NCBP2AS2, DUSP10, CIMIP2C, CD274, SAXO4, TP53I3, GLYR1, IQCE, SUGCT, SDHC, EFR3A, AP5M1, MMP20, SHOC2, WEE1, NDRG2,
NT5C2, POLR3D, TTC7A, SERPINA3, DNAJB1, DHX30, MUL1, RPL31, ROGDI, SH3BP2, FOXA1, ATMIN, ESYT3, HAUS6, COPA, STRADA, RAB3IL1, TOPORS, DGAT2, NFKBIL1, CDC25C, MCTP1, ECI1, AREL1, DIP2A,
SRCIN1, MAST2, GPHRA, CGNL1, MOCOS, ADORA2B, IMPDH2, CYP1A1, POLR2A, SMG8, TSPAN4, ABHD11, AMD1, DOP1B, DENND2B, IFNGR1, ARG1, ECE2, DGLUCY, MAST1, TENM3, TCOF1, PDK3, BZW1, EXOC3L4,
BSPRY, RPL26, NOL11, AEBP2, PREX1, ATRX, ZNF615, TBC1D8, SCGB2B2, TST, ZNF101, ZNF343, SMIM20, RHOB, SCARB1, RTF2, MRPL54, SLC3A2, MYO1E, GAB1, TRMT44, AGPAT3, PDE4D, GRB7, PCCB,
EIF4E2, PRR13, RPRD1A, MTFP1, CXXC5, RLF, NRDE2, THRB, ZNF7, UBE3B, HACE1, CES1, CRIP3, THAP10, ATP5F1D, USP31, CHLSN, UPP2, CASP10, DPH1, LGR4, ADGRG6, MALSU1, ZSCAN9, ACLY,
BMS1, FMC1, SPTBN1, FXYD1, SEPTIN7, MRPL38, C18orf32, NDUFC2-KCTD14, PNKD, CDK6, BAZ2B, UBP1, TRIO, IL5, ELF3, NSUN4, PPP4R3B, KRIT1, SNX4, PELP1, DERPC, APOLD1, CORO2A, MINDY2, LPIN1,
WDR43, RNF13, SCAPER, PPHLN1, NCBP1, TMEM115, TIMM10, IBA57, PLXNB3, GPR35, SPIRE2, NR2F6, SETX, MXRA7, UGT2B10, FILIP1L, PSD4, TACC2, KXD1, DCAF5, CPS1, GANC, TAF5, MT1F, LETM1,
KCP, LRRC8A, TMPRSS9, FAAP24, MYLK3, CALM1, RPS6KB2, MED18, COMT, PDHA1, DRC4, NOLC1, RTEL1, SLC25A46, REV3L, RBPJ, SPTAN1, CCND3, SMIM7, TADA1, POU6F1, ZNF888, PER2, SNRPN, SMIM12,
TOMM34, RPL27A, NOMO3, GSN, FZR1, CDHR1, MTRF1, EMG1, UBAP2L, PIK3R5, GHRL, FAM47E, AP3B1, BRCA1, TNFAIP2, CRKL, EYS, ATP5MF-PTCD1, ACER2, AKAP3, ATXN1, CEP135, ZC3H7B, DHRS3, HNF4G,
MIB1, NGEF, ARL2, WNT2B, HSD17B7, KATNA1, NDUFA10, SRP68, ELAVL1, LZIC, EHD1, PDCL3, RMC1, GID4, CDC26, EPHX2, BOD1L1, SDC1, ATG10, KLB, LHFPL2, IL6R, IQGAP2, AKT1S1, NDRG3,
SPEF1, FKBP9, DGKD, PDP2, RORA, SOS2, MERTK, CYP2S1, SUMO1, TMEM50A, ZSCAN5A, VPS41, RPN1, RIOK1, AP4M1, SLC68A1, TNFSF10, TNIP1, CCDC71, CACHD1, SLC17A2, KIF21A, RBM23, GEMIN8, AANAT,
TDRD3, MYADM, TCP11L2, LRCH4, TMEM39A, NME4, ABCC8, HELZ, ITPR1, MLX, DNTTIP1, CMC2, FAT3, GOSR1, CFAP52, NUBP2, NBPF15, WARS1, RASIP1, BTF3L4, DHCR24, KDM3A, IRF2BP1, ZBTB37, VGF,
TM7SF2, CHD2, PLIN2, TFB1M, SCAMP1, TREML1, MAP2K1, ZBTB7C, TMEM35B, MAD1L1, TOMM40L, UBXN4, CEBPG, LAX1, SP7, AJAP1, TBX15, LIG3, TSR2, KLC1, PAM16, VAT1, SEPTIN9, TRA2B, FLACC1,
PSMD8, CCT2, SUPV3L1, SYT7, PEX13, HSPE1-MOB4, ZNF516, EPHB4, RAB3IP, APOBEC3D, RAB21, ARV1, NDUFV3, NOL10, OAF, COG1, MYH11, CYB5A, POC1B-GALNT4, ERO1A, SLC22A9, FBXO4, NIBAN1, CYP2A7, APOE,
HDAC2, FGFRL1, DEF6, ANKAR, SLC25A15, ACOX2, AURKAIP1, CCNL1, CLIC1, TMC6, TTC19, THAP7, SOX30, SIPA1L1, WWTR1, DCUN1D3, TULP3, MPST, EIF2S1, PIK3R3, GINS3, PLEKHH1, REV1, IGLV1-47, DPYSL2,
WDR55, CLN8, KIFC3, STAU1, OBI1, TLN1, GRIFIN, SMC5, SPCS1, EAPP, TSPAN13, SVIL, ARB2A, ZNF625, SLC19A1, ZNF439, HYAL1, ASMTL, IGFBP6, TAPT1, MTCL1, ARMC7, FBLN1, RPA3, YJU2,
KCNH6, VPS18, PIK3C2A, MAB21L3, ZSWIM9, PLAGL2, GBA1, KLHL21, MYG1, SCAMP5, FASTKD5, SNRPE, APOC4, IGDCC4, DONSON, ATG101, KCTD14, PEDS1, KLHL11, OBSCN-AS1, EFCAB7, TMEM245, TAGLN3, PYROXD1, PLCXD2,
ZNF397, MTA2, MYH9, GPR160, DEDD2, CNOT11, GPT, ZNF425, TRA2A, NLRX1, FAM133B, LTO1, NRAS, SERPINF1, MC5R, NHEJ1, BAZ1B, EDEM3, ZNF76, CPEB4, PLCH1, RUFY2, MATK, MAP3K19, BANP,
TMEM80, DNAJC2, SLC41A2, INPP5B, CCDC63, U2AF1, UBXN2A, EIF3K, SLX9, TNFRSF21, TFEB, WDR59, POLD3, ANKRD13C-DT, TMED6, UBE2G1, DOP1A, LIPT1, CCAR1, XTBD1, ICAM1, CLDN12, NUMA1, LYPLAL1, PTPRA,
NQO2, YWHAQ, ACADVL, DCLRE1B, THOC5, TAF13, ALG3, RAB20, PSMB5, CDK12, TBC1D17, PRRC2C, ASB9, MRPL1, AIF1, ZKSCAN4, LPIN2, CASS4, RAB14, MAPK8IP2, FBXO28, RPS4Y1, SGPP1, DDX5, MRTFB,
MTHFD2L, API5, SNTA1, NXT2, FBXO33, NRIP1, PIGS, NR2F1, MIX23, STK16, COPS4, MTLN, ANKRD13D, CNTNAP2, TNRC18, AGFG2, H3C1, HADHA, ADH4, TMEM72, BIN3, ELAPOR1, RPL32, NT5C3B, ITGA6,
LIG1, TAMALIN, DNAJC25, GRAMD2B, AZGP1, CSNK2A1, EML1, CCSER2, HSCB, R3HDM1, TIGD2, MNT, SLC12A6, PHF21A, PMS1, SEC61A2, SMN1, SLC12A4, MADCAM1, ALDH4A1, DHRS13, GLO1, SLC22A31, ZCCHC7, MTA3,
CUTC, NRL, TBC1D16, MAP3K12, SIX1, RPS28, TTI2, MBL2, SERINC4, GNB1L, STK11IP, ENPP1, STAT3, CPLX2, GIPC2, EPHB3, PCTP, ATP13A4, ARIH2, SMIM13, TMEM134, PSPH, HS3ST2, SKIL, TJAP1,
VEGFD, LYPLA1, NR2F2, FOXA2, ANGEL2, TDP2, ASCC1, CAPN2, ZNF821, MND1, RWDD3, PSMB8, TOMM5, PKN1, NLE1, NME9, ZNF20, KIF13A, DAGLB, SAC3D1, ARPP19, NECTIN1, CAMK2D, HMBOX1, GATA2,
ZNF426, MAGOHB, PRDX3, LRIF1, ZFAND2A, ABLIM3, IL1RN, TUFT1, POMZP3, KRTCAP2, UBTF, PDIA5, PTK7, ATXN7L3B, BRIP1, C2orf72, VWA3A, CCNG1, ADAMTS13, DZIP1, THADA, PLA2G4D, PEAK3, TRIM23, PFDN1,
SNX7, CEP128, EMC9, MYEOV, SNX21, ING4, NIT2, PRR11, TVP23C, GUSB, PI4K2A, PRKN, MRFAP1, SPATS2, SMAD4, MISO1, CDIPT, F2, CDON, ZNF175, POLL, LDHA, FRMD4B, STX16-NPEPL1, GPR157,
C2CD4A, TRIM15, SYCE3, ATP5ME, WHAMM, WDR19, SRSF7, ANKRD24, EXOSC3, WIZ, ASB3, KMT5C, IDH1, EIF3J, MYNN, AAMP, RAB11A, PARL, CDKL4, LAMC3, FDPS, COG3, ZNF548, NAE1, ADAM9,
MAPK4, ZNF576, AGK, CIMAP1C, C1orf35, NSMCE2, SLC71A3P, DOC2B, BRD3OS, NUB1, DHPS, SEC14L5, TMEM37, RASGRF2, IKZF4, PAF1, TF, ZNF385C, TBC1D2B, LY6G5C, LRR1, CENPE, SYNJ2BP, F5, RABAC1,
TAFA5, PURB, SDK1, RETREG2, CBX5, HSPB6, ALKBH1, RFT1, ADRA2A, PEX2, MAP4K5, HMGB3, SLC25A14, NDRG1, SFT2D3, LHFPL5, MYO7A, GAD1, SPTLC1, IFT43, ZC3H10, CA9, KLK10, RANBP2, TBCCD1,
CYP27A1, SAG, ATP1B3, NOS2, AHR, NUP155, UTP25, AP4B1, CD3D, SLC26A1, MIA2, FBXO17, FAM3B, MST1, ANKEF1, ANKRD13B, STX16, PDE4A, UMODL1, GDPD1, C12orf76, RNF128, PNPO, ZFP37, AKR1B10,
RAI1, FMO4, UBE2B, GEMIN6, ARF3, TMEM143, SNX31, MRPL51, ZNF778, TRAV2, MCMBP, ARPIN-AP3S2, FAM89A, STN1, BLOC1S6, EPN1, UBE2J1, PITHD1, ITK, ACADSB, ACOT6, MFGE8, CNKSR3, TBC1D19, GAS2L3,
EXOC2, LRRC1, PAIP2, BUD31, SCG3, GALNT2, TMTC4, ACP3, TRIM8, HDAC1, ERN1, H2BC18, SLC25A10, DUT, SNTB2, HERC1, HDLBP, MRPS30, FOXQ1, FYCO1, GTF2H2C, CHAF1A, TTLL11, AAAS, TRPV3,
PJA1, VPS26C, DNM2, ZNF766, LIN54, HLA-DOB, TASOR2, RNF14, MYO1C, SWT1, TRAM1, NPHS1, HDAC4, C17orf58, POT1, MBD6, SEPTIN5, RUVBL1, PCOLCE, CCNDBP1, FBXO36, ST6GALNAC4, FAM13A, NUFIP2, ALG10,
TERF2, BMF, SSR1, SLMAP, SNRPF, SFXN5, CYP4F2, P2RY6, RBBP8, PPCS, CRCP, RNF7, SLC4A3, FYRD1, UBE2V2, ZKSCAN2, HIC2, B3GALT6, EP400P1, EOGT, MRM3, SLC12A3, CARNMT1, TTC23L, BDP1,
BBC3, BHLHE40, ALG9, ATR, SCFD2, NR3C1, A2M, C10orf67, FRRS1, ZBTB34, NUP93, RGS14, KCNK12, RCL1, HDAC5, SYT17, TXNRD1, SACK1D, NPLOC4, ILF3, TSKU, USP54, OGT, VWA8, MEF2D,
PPIL1, PYCR1, PATZ1, MYCBP2, SULT1A2, GCLC, MAP2K4, VPS50, SEMA4B, YAP1, SFI1, AMN, HYOU1, SH2D5, RIN1, PSD3, ZRANB3, ENOPH1, EML2, SHCBP1, LYRM1, OPA1, PPP2R5A, CUX1, CD68,
RIPK2, VPS35, LTBP4, ANO8, TBC1D31, SELENOK, SLC7A6, PXMP2, LURAP1L, NUBP1, FAM3C, MAPK14, ARHGEF16, ZCWPW1, CA8, SEPTIN10, IL32, FRK, GADD45B, SFPQ, GZF1, POLR3H, NKIRAS1, PPP3CB, NDUFA5,
NOL9, PGF, MTCL2, MPZL2, VASH2, THOC2, ITGA9, SLC17A9, POMP, DLL1, TMEM222, KIAA0930, IL40, STAT4, SORD, CNST, SHPK, KIF5B, CALD1, CLN6, ING3, ANKRD46, MCF2L, TMED4, DIABLO,
ACSS2, SLC39A11, HSPA1B, LAD1, AFTPH, TMA16, DNAJA3, CENPS, DCAF6, INO80B-WBP1, HERC6, KLHDC2, DNAI4, IKBKG, CCDC144A, HINFP, WASHC2C, AFF1, PDPR, FOXA3, EFNA3, ODAD3, TBC1D10A, WWC2, AZI2,
AGMO, EZH1, RNF187, ZNF23, PABIR3, SNX18, LIMD1, CFAP69, TFDP1, CTC1, NBPF11, MPDZ, USP30, DLX6, ABCD4, PRRT1, RPS3, CCDC90B, MIMS1, ZEB1, PCSK9, LEPROT, ERFE, AK4, USP40,
ERBB3, SUMF2, KCNB1, WASHC5, CCDC125, TTC28, RAD50, SRGAP1, CCDC121, CSF2, FBXL20, HNRNPAB, FARP1, ORC4, EHF, GOT2, NDUFB6, MAP3K1, SPOP, AMACR, MRRF, PIGL, COPZ1, C1QBP, PRDM16,
TMEM45A, UPK3BL1, RBBP5, SORBS1, C6orf120, MMS19, ACTR6, LTB4R2, DGKG, CYB5D1, SUPT7L, HAUS8, DDB2, ZSWIM7, ARHGAP21, CITED4, BRD2, CARMIL2, RPS13, NUP62, PRRC2B, UAP1, GMEB1, EIF4EBP2, TTC1,
ZBTB35, GYG1, FER, ITFG2, CLASP2, ZNF106, DOCK7, TMEM126B, KBTBD4, RNASET2, PEX3, GPHN, PARP3, ARIH1, GNPNAT1, NUBPL, CDC14A, ZNF292, HPR, NPTXR, CCPG1, PRKAB1, NDRG4, PPT1, ARHGEF11,
SH3BP5L, NR1H2, NDUFS3, TNK1, TEAD4, ZP1, THAP9, ZSCAN31, PKIB, SS18L2, MLXIPL, CCDC170, RANBP6, CTRB1, CALM3, NID1, CDC7, ZNF69, P4HA3, CALR, NECAB2, ADD3, NUP58, RANBP1, MTUS1,
MKKS, SLC30A6, ARFRP1, IFT88, MMACHC, CLEC16A, COPS7A, MON2, SEC16B, NOS1AP, TSLIG1, AGPAT1, VCP, PURA, TLR5, MRPL19, RPS10, GLUD1, HEXD, CASTOR1, EID1, ZNF43, TRAPPC1, FAM81A, LRRC23,
TUBA4A, ZNRF1, BRI3BP, CLINT1, CNTRL, ZNF552, CAMK2B, ARG2, EVPL, INSL6, PNLIPRP1, CCNG2, GRN, SEC13, AKAP1, PET117, RBM47, ZNF641, SPG7, KLF15, DNLZ, UBR2, PM20D2, SERPINF2, PPP1R11,
ZNF184, BACH1, MREG, MLIP, RFC2, AIFM3, SF3B4, SPHK1, MARCHF6, NUP42, DSTYK, ZNF221, LPCAT3, CANX, SMPDL3B, NCAPH, GARS1, DDX19A, DRC7, IGFLR1, HIVEP1, TENT5C, SCGB1C2, CUL3, SCGN,
MFSD1, C6orf62, THEM4, LHX9, SNF8, PREX2, CYP4F12, SDE2, RAN, PTHLH, UBL5, ZNF526, ADPRHL1, NOCT, SLC22A23, NCAPD2, ESYT2, LEAP2, BTBD16, ZNF596, ASL, DAB2, DENND10, RAB18, FGGY,
FUT3, MEST, C1GALT1C1L, N4BP1, SLX4, DUSP12, ATP23, CERS4, APC, CSNK1G2, DUSP19, PUS10, SPOUT1, SUCLG2, MED13, FAM43A, DAZAP2, FGFR4, LDLR, CHPF2, NME6, CTSB, MAP3K8, GPX2, LSM14A,
FAM131A, GAL3ST1, COA5, PBK, SLC12A1, IFT56, CSAD, RIC8A, INTS7, WDR24, PIM2, PAQR4, DHRS7B, INO80E, PROSER3, FASN, CRYM, FBXL14, CNIH2, SERPINA10, SGK1, TIPIN, CDCA5, PHLDA3, SLC67A1,
DFFA, PAFAH1B2, PLG, MAP2K6, PIPOX, RMDN3, EIF1, NQO1, TRMT1L, PRPF31, IL17RC, UBE2G2, ABCC12, FBRS, PPP1R9A, CENPM, SLC24A1, SHF, GPRC5B, PRLR, PPP6C, DRC9, TMC8, SLC16A12, MTARC1,
SMLR1, GUCD1, DGKK, RUVBL2, RPL12, TOMM7, SIRAL1, SAE1, NAGPA, AXDND1, ZDHHC5, EIF4B, ORM2, HELQ, MTMR12, PSTK, THAP8, PLLP, PNPLA6, NOMO1, ANKRD10, DZIP3, MINK1, WRAP53, AFDN,
PPP1R37, TRIM34, LRRC40, LEMD2, EIF5, ITGAL, RGPD8, STUB1, KLHDC3, FLVCR2, TSPAN33, UBB, ARSH, NUDT5, SLPI, POLK, ISG20, EEF1AKMT1, YTHDC2, UBE2S, RXFP3, POLR2L, TUBGCP6, RFX3, MCM8,
SENP3, DIAPH1, SF3A2, PPM1H, SMC1A, KLF11, OTOA, OTUD6B, SLC10A1, FGB, TRIP4, NGLY1, CAMTA2, ZNF444, DUSP9, PDF, ACTMAP, SLC35E3, PIK3R1, ANKRD9, RPL35A, NOC4L, RPH3AL, PHPT1, TTC3,
VARS1, UBXN6, PGBD4, DNAJC11, QTGAL, HARS1, EMSY, SRSF4, ADAM11, PGC, UCHL5, H2AC25, TSLIG3A, SLC4A2, ZNF518A, EEF1E1-BLOC1S5, TET1, NOMO2, DENND4A, TNFRSF10C, GEMIN5, FBXO42, CREBBP, DDX41, TMEM44,
FXN, PHKB, WSB1, CIC, TRAPPC11, PRPF3, TIMM22, CLDN16, CDC27, BIVM, DYNC2LI1, MROH8, TMEM69, PGAM1, FSCN1, DNAJB11, RPP40, SNX29, CGRRF1, KNTC1, AARS2, TRPC1, PIGB, ELL2, DGUOK,
ZNF484, FGF21, CHEK2, RPS29, YWHAH, F11, JAML, ZNF706, INKA1, CCDC88B, HAPSTR1, NABP1, CYB5R3, MRPS17, TAF2, BAG1, NEURL4, CHTOP, ZNF112, MTERF3, RNF145, NRP2, RPS20, SUCLA2, MARS1,
INSR, RBMS2, FBXL6, ATL2, CEP57, NPEPPS, HS2ST1, AK7, PITX3, OST4, PTDSS2, CSTF3, REEP6, LPAR6, ANKRD36C, PARG, METTL21A, TRIP10, CEP170B, XRCC5, SYVN1, GLRA1, H2BC14, PPIF, NSA2,
COMMD3, SLC7A11, PLEKHA2, TBC1D22A, BCOR, BARHL1, AKAP19, IRAK4, SAMD4A, FGA, CYP3A43, HAMP, GNAI2, UBE2E3, MEA1, FNBP1, ZSCAN20, AQR, LAS1L, LAMP1, FRA10AC1, CACNA2D4, PMM2, ESYT1, PES1,
KDM7A, MTM1, PER1, ZNF329, RCE1, DNTTIP2, SPRING, IKZF3, NDFIP2, RPL7, HSPBP1, PSME2, ANKRD40, NT5M, C19orf38, ZNF594, JAGN1, SPOCK2, FLNA, MET, NIP7, ARFIP2, SENP1, TK2, BACH2,
NRN1L, IGDCC3, ETAA1, SMAD1, SCPEP1, FAT1, DPH3, COA1, RALGAPB, ABHD14A-ACY1, SCP2, FAAP20, MAN1A2, RUMY1, WASHC2A, ADRA1A, SETD1A, LCN12, SMCR8, FBXO48, POLR1H, ENOX2, DDX23, DMPK, SUSD2,
KLC4, RIOK3, CBLN3, RHOBTB3, CCL16, APOB, RMDN1, KALRN, CBLN2, HSPA9, EIF6, CSRNP2, CARD19, GSTA2, ZNF410, CKAP4, PAOX, HPX, STEAP1, TNFSF4, LRRC4C, ZNF2, VMA12, BCL2L13, SPAG4,
PLEKHJ1, TEF, HAL, RPS5, RHPN2, ANKFY1, CREBL2, MRPL16, ACE2, PKD2, CCT3, ZNF182, TMPRSS4, CPVL, PKM, IL21R, ALDOA, DUS2, AGO2, PDZK1, MCC, ABCD3, SWI5, HNRNPH1, CCDC174,
NFE2, WASF2, DUSP13B, EVPLL, XRRA1, APOA2, CAMK2G, RABEP2, LMNB1, RTL10, PTGES2, ZNF280D, MFAP3L, MRPL58, CYB5D2, LSM5, MICU1, LACC1, MRPL21, KLHDC10, RPL15, C8A, TMEM170B, ZNHIT6, RGS22,
ATOSA, CSNK1A1, F2RL1, PRMT2, DDX55, RSRC2, CFAP276, ZSCAN29, SYNE2, DRC12, ATP2A2, MYL6, TSLIG3B, RAB40C, ITIH1, RTTN, BUD13, POLR1D, SLC22A10, HNRNPH2, BORA, TAS2R19, EXOSC4, MICAL2, LMCD1,
GABRE, CENPA, TNK2, FAM177A1, HSD17B12, SUPT5H, PAPLN, MCAM, EXT2, ODAM, RAD9B, PACRG, OXSM, KIF22, FMN1, UBE2H, EOLA2, SLC25A5, GTF3A, NR1I2, OTUD7B, RPS27A, THAP11, TERF2IP, HTT,
HMGB1, LAMTOR5, CDC14B, GAPDH, RFC1, VEGFA, CENPS-CORT, EEF1D, CHMP2B, SPATA33, C8orf33, ASCC3, TBCEL, EIF1B, TRBV20-1, FBXL18, DENND11, ERBB4, GLRX2, ACP6, MASP2, NFU1, DMXL1, CBX4, RNF185,
HAUS7, ADAM10, CMSS1, TOMM20, ZDHHC18, KIF1C, TSPAN1, PLAAT5, HSD17B11, SLC27A2, SAXO1, KDM2A, UTRN, SLC9A1, SNRPB2, SMPD4, MSANTD2, CDK18, NDUFAF5, PSRC1, HIBCH, SHBG, SF1, MMD, CCDC9B,
LATS1, NRBF2, PNPLA3, PRIM2, MRPL9, SNX27, GPRC5C, ZBTB14, SUDS3, MYLK, TMEM175, RSPH3, PSMC2, ZNF443, TIGD5, SNRK, R3HCC1L, ABCA5, ANKRD2, ABHD5, EXOSC8, MVP, RPS14, RCC2, PRKAR2A,
CXCL8, KCTD2, CPQ, ARL15, MON1B, SH3KBP1, NUMB, COMMD6, ZNF318, ZFP36L2, CAAP1, WDR45, SLC16A5, CBS, JRK, ADIG, TRAPPC5, BLVRA, ARID3A, IFIT1, HIPK3, ASAH1, TEX261, APBB2, IKBKB,
ZNF566, DRD3, ATP5PF, PNPLA7, RRM2, NDUFB7, RPL29, NFKBIA, PLPP1, NRF1, CPNE8, RIPK4, SPATA13, BORCS7-ASMT, DLD, PDK4, UBE2V1, MSH6, ZNF354A, RFNG, DPY19L4, MRPL49, NRSN2, LYZ, MIXL1,
DSE, GOLT1A, PSMA6, RARA, ARHGAP19, CIP2A, ICAM3, VRK3, ANO3, YWHAG, NFIB, ITPR2, ZBTB42, SLC2A1, ALCAM, GAK, TMEM169, KIDINS220, PCYT1B, POLR2C, H2BC5, CTDSP2, LENG8, FMNL1, PRKCH,
PTPRK, SEMA4D, ZNF711, SASS6, TBC1D10B, HECTD4, TXNDC12, SDHD, TSPYL4, TSC2, ABCF2, VTN, KAT6A, HMGN4, OPLAH, CYB561D1, CTDSP1, BLVRB, PCSK1N, JPT1, ORMDL3, MARF1, ECSIT, CNOT1, DDX1,
ETV4, MRPL13, PDAP1, CYREN, KLF3, TRIP12, ATRN, ZNF564, SLC2A8, TNFRSF19, TOP3B, CCDC82, PIGG, STAR, SH3RF2, MAPKAPK3, DHX16, EXOC6, RRBP1, NUP107, AP2B1, SOAT2, MAPRE2, LHFPL4, EIF4A2,
GOT1, ICA1L, CDS1, RWDD1, ZCCHC4, STIM2, MTO1, RPL17-C18orf32, YWHAB, SRRM1, AOPEP, PHLPP1, SLC39A7, NFYC, TALDO1, SOCS3, MNAT1, CDT1, IL1RAP, LAMTOR1, GSAP, DNAJC1, SULT2B1, WBP1, CLCC1,
TLE3, TES, ARMC1, STARD10, EEF1E1, STK17B, POP7, AHCTF1, UTP18, SMAP2, SEC31A, DENND3, PARD6B, DECR2, NEDD9, GTF2H3, CAPRIN2, WASF1, TMEM167B, PRMT5, LRP10, TRAPPC9, AHRR, SSNA1, PTPRM,
SART1, SLC25A51, AUTS2, UGT2A3, PLBD2, PARP1, SEC14L1, C2orf15, ZNF664, ARHGEF12, VPS53, LYSMD3, RASD1, ZNF367, LIN9, NALF2, CC2D1A, ERMARD, LOXL4, LASP1, BTBD3, SARAF, RDH10, CCM2, PDSS2,
P4HB, SH3RF1, H2AC20, INTS10, PIM1, DCAF4, ANKS3, CACNB1, TEAD3, LRP12, ZFP14, ASGR2, PYGL, CMBL, TMCO6, CLGN, SIRT7, TOR1AIP2, FERMT1, RHNO1, SLC25A32, FLYWCH1, TMEM185B, TCAF2C, SH3BP1,
EYA3, RASSF1, RRN3, STAMBP, MYO15A, TUBB2B, FGD3, VILL, CFL1, DDX50, DDOST, SNX30, TCP1, TRAPPC4, TOPBP1, ARL14EPL, GPR156, PSMD12, TFCP2, YBEY, KTI12, FANCE, PSMG3, PLGRKT, SULF2,
ITPRIP, ACAP3, ST3GAL1, TSACC, ZNF709, MYO1B, RNASEH2A, RBBP9, EPS8L3, RPS3A, LRRC31, CLP1, ZNF331, SIRT6, ERVK3-1, DYNLT2, FGF14, PLPP5, KLHL12, BCAS4, PIERCE1, ZDHHC7, GPBP1, CYP7A1, TRIB1,
PDZD8, TAF1C, GLI4, TPST1, RADX, SKAP2, GPS2, NMNAT1, RBM17, P2RX4, CC2D2B, NEU1, HINT3, ZWILCH, TXNDC11, ELMOD3, IL3, STARD13, CLCN5, PRPF40B, CILK1, MGRN1, TRPV2, SLC25A45, ZNHIT2,
IPPK, HSPE1, PHIP, ELOVL2, MIGA1, NOSIP, NRP1, ZNF547, HDGF, COTL1, SNX15, SLC22A4, ZNF337, CPSF1, NCR3LG1, CHRNA2, EEF1AKMT3, POLDIP2, SRP9, WDHD1, VRTN, PLA2G12A, KAT8, KCTD21, ATP5PB,
WDR18, HINT1, H6PD, ERLIN2, SNAP29, CD99, ZNF510, FUT6, PDXP, APLP2, NKAIN4, IARS2, NKD1, TINAGL1, MIEF1, CASP4, SND1, SLC33A2, SLC25A38, BRAF, MDN1, F10, UGGT1, LUC7L3, PCF11,
VPS16, SLC35D4, ZNF546, MIPEP, ERGIC3, SMOX, CPSF4L, CFHR4, CTSC, ANAPC2
